Organism: Rattus norvegicus
Source: Rat Genome Database disease ontology annotations
Evidence codes: ISO sequence orthology

Genes annotated directly (1):
- Nup210l (nucleoporin 210-like): ISO from OMIM; ISO from ClinVar PMID:25741868

Disease: spermatogenic failure 97
A spermatogenic failure characterized by male infertility due to oligoasthenoteratozoospermia with sperm that are immotile due to multiple morphologic abnormalities of the flagella, including absent, short, coiled, and irregular-caliber flagella, and a reduced concentration of sperm that has material basis in homozygous mutation in the NUP210L gene on chromosome 1p21.
Identifier: DOID:0070726
Synonyms: SPGF97
Parent terms: is a autosomal recessive disease; is a spermatogenic failure
